Organism: Homo sapiens
Source: DIANA-TarBase v9

Targets supported by HITS-CLIP (195):
ABCC5, ACTR1A, ADAR, ADGRG1, ANKLE2, ANKRD52, APOB, AQP1, ARL4C, ARL6IP1, ATP2A2, ATP6V0A1, BCL7A, BICRAL, BIRC3, BSG, BTG2, CALM1, CAMSAP1, CAPNS1, CAV1, CCND2, CD2AP, CEL, CERS6,
CERT1, CETP, CHRNA5, COG5, COL1A1, COL6A1, CPEB4, CPT1B, CREB1, CREB5, CSDE1, CTSB, DDIT3, DLST, DMXL1, DSC2, DUSP8, DYNC1H1, DYNLT1, ECI1, EDIL3, EEF1A1, EIF4EBP2, ELOB, ENSG00000241489,
ENSG00000256206, ENSG00000284057, ENSG00000284341, ESYT1, FHL1, FN3KRP, FST, GALNT2, GBE1, GOLGA3, GOLGB1, GSK3B, GSN, HDLBP, HERC2, HES1, HNF4A, HSP90AA1, IDS, INSR, KANSL1, KCNK3, KIF17, KIF1A, KIF3B,
KLHL29, KLHL34, LDB3, LDLR, LGALS8, LIG3, LIPH, LMBRD2, LOC128706665, LPP, LRCH4, LRRC1, MAFG, MAP2, MAP3K1, MAP3K21, MARCKS, MED17, MEGF9, METTL3, MGAT2, MKNK2, MLLT10, MLLT6, MRFAP1,
MRPL3, MSL1, MTCL2, MTREX, MUC15, MYBPC3, MYH9, MYL7, MYOM1, NCOR2, NDUFV1, NFIC, NOTCH2, NPIPA9, NSD1, OGA, PAK3, PCSK7, PDCD10, PDLIM5, PDZD8, PHF3, PITPNM2, POLK, PPM1A,
PPP1CB, PPP1R12B, PPP1R3C, PPP4R3B, PRELID1, PRPF19, PRPF8, PSMA1, PSMB7, PTGDS, PTPRN, QKI, RAB21, RASSF8, RBMS3, RCC2, RFT1, RIOK2, RPN2, RYR2, SCD, SCN5A, SEC24D, SETD1A, SIK2,
SLC30A8, SLC41A1, SMG1, SPOCK1, SREBF1, STX12, SUCLG1, SUGT1, SYNPO2, SYT12, TACC2, TEP1, TET3, TINAGL1, TMEM107, TMEM131, TMEM47, TNPO2, TOMM70, TP53INP1, TPCN1, TPD52L2, TPT1, TRAK2, TTN,
TTPAL, TULP4, TUT4, U2SURP, UBE2H, UBE2K, UBE2V2, UBFD1, USP46, VCPIP1, VDAC3, VKORC1L1, YWHAZ, ZBTB34, ZBTB37, ZFC3H1, ZFHX3, ZNF462, ZNF827, ZSWIM8

Targets supported by HITS-CLIP, Microarrays (3):
- ATP5MC1 (ATP synthase membrane subunit c locus 1)
- STK40 (serine/threonine kinase 40)
- TIMP2 (TIMP metallopeptidase inhibitor 2)

Targets supported by Microarrays (57):
RAB29 RPL31 P4HB METAP2 ACO2 SERPING1 LAMTOR1 GPR137B MREG SLC35A2 CDIPT DPM3 NAT14 MCRIP2 PLEC CDC42EP5 FOXRED2 SF3B5 ADIPOR1 MBTPS1 RHOA MRPS34 MARCKSL1 TMEM230 CCDC106
AKR1C3 VAMP3 NOP10 H2AC6 SH3BGRL3 ABRAXAS1 RNF13 PGLYRP2 GLMP BBS5 CUTA PTRHD1 CYB561A3 H1-2 TMEM69 IMP4 ARHGDIA NAXE LIPI MLXIP SDHAF3 ARLN KIAA1191 AKT1S1 MRPL34
MOB3A PSENEN ALCAM KLF2 TPRG1L MBD3L2 ATXN7L3B

microRNA: hsa-miR-483-5p
